Eye-fibroblast
Homo sapiens, Harmonizome dataset Tabula Sapiens Gene-Cell Associations

fibroblast from eye associated with CL_0000057 (Tabula Sapiens)

Set type: cell type
Association: gene-cell type associations by differential expression of gene across cell types
Measurement: gene expression by RNA-seq

Genes (100):
- KERA (keratocan)
- ANGPTL7 (angiopoietin like 7)
- DKK2 (dickkopf Wnt signaling pathway inhibitor 2)
- PTGDS (prostaglandin D2 synthase)
- LCNL1 (lipocalin like 1)
- MYOC (myocilin)
- MSMP (microseminoprotein, prostate associated)
- NANOS1 (nanos C2HC-type zinc finger 1)
- CEMIP (cell migration inducing hyaluronidase 1)
- ITGBL1 (integrin subunit beta like 1)
- COL8A2 (collagen type VIII alpha 2 chain)
- APOD (apolipoprotein D)
- COL12A1 (collagen type XII alpha 1 chain)
- THBS4 (thrombospondin 4)
- NDNF (neuron derived neurotrophic factor)
- CHST6 (carbohydrate sulfotransferase 6)
- DIRAS3 (DIRAS family GTPase 3)
- ALX4 (ALX homeobox 4)
- CFH (complement factor H)
- ENPP1 (ectonucleotide pyrophosphatase/phosphodiesterase 1)
- MROH8 (maestro heat like repeat family member 8)
- SLC26A4 (solute carrier family 26 member 4)
- COL8A1 (collagen type VIII alpha 1 chain)
- STEAP4 (STEAP4 metalloreductase)
- MGARP (mitochondria localized glutamic acid rich protein)
- PTGS2 (prostaglandin-endoperoxide synthase 2)
- LMX1B (LIM homeobox transcription factor 1 beta)
- COL4A3 (collagen type IV alpha 3 chain)
- RARRES1 (retinoic acid receptor responder 1)
- MT2A (metallothionein 2A)
- TAC1 (tachykinin precursor 1)
- ADGRG2 (adhesion G protein-coupled receptor G2)
- TFAP2B (transcription factor AP-2 beta)
- MT1E (metallothionein 1E)
- HTRA1 (HtrA serine peptidase 1)
- ST8SIA5 (ST8 alpha-N-acetyl-neuraminide alpha-2,8-sialyltransferase 5)
- MT1F (metallothionein 1F)
- DCN (decorin)
- MT1G (metallothionein 1G)
- PITX2 (paired like homeodomain 2)
- MT1M (metallothionein 1M)
- TTN (titin)
- COLEC12 (collectin subfamily member 12)
- PRPS2 (phosphoribosyl pyrophosphate synthetase 2)
- ENO3 (enolase 3)
- TSC22D1 (TSC22 domain family member 1)
- TPM1 (tropomyosin 1)
- CHGB (chromogranin B)
- ABCA3 (ATP binding cassette subfamily A member 3)
- PEBP4 (phosphatidylethanolamine binding protein 4)
- HACD1 (3-hydroxyacyl-CoA dehydratase 1)
- SYNPO2L (synaptopodin 2 like)
- NEFH (neurofilament heavy chain)
- NREP (neuronal regeneration related protein)
- AEBP1 (AE binding protein 1)
- ITGA10 (integrin subunit alpha 10)
- BAMBI (BMP and activin membrane bound inhibitor)
- CACNA2D2 (calcium voltage-gated channel auxiliary subunit alpha2delta 2)
- MYOM1 (myomesin 1)
- ERCC6 (ERCC excision repair 6, chromatin remodeling factor)
- EHHADH (enoyl-CoA hydratase and 3-hydroxyacyl CoA dehydrogenase)
- LSAMP (limbic system associated membrane protein)
- RORB (RAR related orphan receptor B)
- PDGFD (platelet derived growth factor D)
- NEFM (neurofilament medium chain)
- KHK (ketohexokinase)
- COL4A4 (collagen type IV alpha 4 chain)
- HSPH1 (heat shock protein family H (Hsp110) member 1)
- ALDH3A1 (aldehyde dehydrogenase 3 family member A1)
- CUBN (cubilin)
- CDON (cell adhesion associated, oncogene regulated)
- RAB11FIP3 (RAB11 family interacting protein 3)
- ALDH8A1 (aldehyde dehydrogenase 8 family member A1)
- DNAJC6 (DnaJ heat shock protein family (Hsp40) member C6)
- NCAM1 (neural cell adhesion molecule 1)
- CYTL1 (cytokine like 1)
- KCNE4 (potassium voltage-gated channel subfamily E regulatory subunit 4)
- CSTB (cystatin B)
- SERPINE2 (serpin family E member 2)
- KLK1 (kallikrein 1)
- SLC8A1 (solute carrier family 8 member A1)
- FBN2 (fibrillin 2)
- ECM1 (extracellular matrix protein 1)
- SLC25A4 (solute carrier family 25 member 4)
- TMEM38A (transmembrane protein 38A)
- PYGM (glycogen phosphorylase, muscle associated)
- CTRC (chymotrypsin C)
- CRYAB (crystallin alpha B)
- NAV1 (neuron navigator 1)
- GATM (glycine amidinotransferase)
- CEP126 (centrosomal protein 126)
- STC1 (stanniocalcin 1)
- ACTN2 (actinin alpha 2)
- AK4 (adenylate kinase 4)
- SFTPD (surfactant protein D)
- NEBL (nebulette)
- ROM1 (retinal outer segment membrane protein 1)
- APOA1 (apolipoprotein A1)
- PBLD (phenazine biosynthesis like protein domain containing)
- TXNDC5 (thioredoxin domain containing 5)
